Set: PMC5142752-npjgenmed201637-s1.doc-0-ABL1 ABL1
Species: Homo sapiens
Database: Enrichr library Rummagene kinases
Study: PMC5142752
Set type: gene sets mined from supplementary tables of open-access papers
Resource: https://rummagene.com/

Genes (36):
- ARID2 (AT-rich interaction domain 2)
- BAP1 (BRCA1 associated deubiquitinase 1)
- BCORL1 (BCL6 corepressor like 1)
- AKT2 (AKT serine/threonine kinase 2)
- ALK (ALK receptor tyrosine kinase)
- BCL2L2 (BCL2 like 2)
- BCL2L1 (BCL2 like 1)
- AURKB (aurora kinase B)
- ARID1A (AT-rich interaction domain 1A)
- AKT3 (AKT serine/threonine kinase 3)
- AKT1 (AKT serine/threonine kinase 1)
- ASXL1 (ASXL transcriptional regulator 1)
- BRIP1 (BRCA1 interacting DNA helicase 1)
- BRCA1 (BRCA1 DNA repair associated)
- ARAF (A-Raf proto-oncogene, serine/threonine kinase)
- ATM (ATM serine/threonine kinase)
- APC (APC regulator of Wnt signaling pathway)
- BRD4 (bromodomain containing 4)
- AURKA (aurora kinase A)
- ATR (ATR checkpoint kinase)
- AXIN1 (axin 1)
- AXL (AXL receptor tyrosine kinase)
- BCOR (BCL6 corepressor)
- BCL2 (BCL2 apoptosis regulator)
- BLM (BLM RecQ like helicase)
- BARD1 (BRCA1 associated RING domain 1)
- ATRX (ATRX chromatin remodeler)
- ARID1B (AT-rich interaction domain 1B)
- AR (androgen receptor)
- BRCA2 (BRCA2 DNA repair associated)
- BTK (Bruton tyrosine kinase)
- BRAF (B-Raf proto-oncogene, serine/threonine kinase)
- ACVR1B (activin A receptor type 1B)
- ABL2 (ABL proto-oncogene 2, non-receptor tyrosine kinase)
- ARFRP1 (ARF related protein 1)
- BTG1 (BTG anti-proliferation factor 1)
